Gene set: Cerebral palsy spastic diplegic
Species: Homo sapiens
Database: Enrichr library Rare Diseases AutoRIF ARCHS4 Predictions
Set type: genes associated with a disease
Resource: https://amp.pharm.mssm.edu/geneshot/

Genes (200):
ABCA2, ABCA8, ABR, ACOX1, ADD1, ADORA1, AK5, ALDH2, ANGPTL2, ANO6, APLP2, APP, AQP1, ARHGAP21, ARHGAP31, ARHGEF10L, ARHGEF11, ARHGEF25, ARL8A, ASPNAT, ATRN, BACE1, BCL2L2, BHLHE41, BMPR2,
BOK, C1QC, C1R, C1S, C4A, C4B, CALCOCO1, CARNS1, CD63, CD81, CD99L2, CDC42BPB, CDC50A, CERCAM, CHMP4B, CLIP2, COL16A1, CRAT, CSRP1, CTIF, CTSA, CTSF, CUEDC1, CYP27A1, DAAM2,
DAB2, DAB2IP, DBNDD2, DDR2, DENND5A, DKK3, DLG4, DNAJB2, EFEMP2, EPAS1, EPB41L3, EPHX1, FAM168A, FAM20C, FGF1, FKBP9, FMNL2, GABARAPL1, GAS7, GLUD1, GNS, GPRC5B, GSN, H6PD, HAPLN2,
HEG1, HNMT, HTRA1, IDS, IL13RA1, IRAG1, ITM2B, JCAD, KCNIP3, KCNJ10, KCTD12, KIF1C, KLF9, LAMB2, LAMP1, LGI3, LPAR1, LRP1, LYNX1, MAOB, MAP1A, MAP4, MAPRE3, MBP, MGAT1,
MGLL, MINK1, MRAS, MRC2, MTSS2, MTURN, MTUS1, MVB12B, MYRF, NACC2, NBL1, NBR1, NCS1, NDFIP1, NDRG2, NFE2L1, NFIX, NPTN, NUCB1, OPTN, PARVA, PCDHGC3, PDE4DIP, PDGFRB, PHLDB1,
PICALM, PINK1, PIP5K1C, PLD3, PLEKHB1, PLEKHM2, PMP22, PPARD, PPP3R1, PRKACA, PRKAR1A, PRNP, PSAP, PTGDS, PTPRM, PXDC1, QDPR, RAB5B, RAP1GAP, RASSF4, RHOQ, RNF11, RPS6KA2, RUSC2, SASH1,
SCARB2, SCN1B, SECISBP2L, SELENOP, SEPTIN4, SERINC1, SERINC3, SFXN3, SH3PXD2A, SHISA4, SIRPA, SLC20A2, SLCO2B1, SMPD1, SNTA1, SNX18, SORT1, SPRYD3, SPSB1, SPTAN1, SPTBN1, SPTBN4, ST6GALNAC6, SYNPO, TBC1D2B,
TECPR2, TEF, TGOLN2, THRA, TIMP2, TLN1, TMBIM1, TMEM127, TMEM235, TMT1A, TNS1, TNS3, TOLLIP, TOM1, TOM1L2, TP53INP2, TPCN1, TPPP, WBP2, WDFY3, YWHAH, ZBTB4, ZBTB47, ZCCHC24, ZER1
